NEUROG2 (Homo sapiens): relations recorded in curated interaction databases

NEUROG2 interacts with ASCL1 (HPRD) [PMID 8948587]; PFDN5 (IntAct/BioGRID) [PMID 32296183]; SMARCA4 (BioGRID) [PMID 16024661].